# MEPHENYTOIN

Organism: Homo sapiens
Source: DGIdb

Targets (12):
- CYP2B6 (cytochrome P450 family 2 subfamily B member 6): PharmGKB
- CYP3A4 (cytochrome P450 family 3 subfamily A member 4): PharmGKB
- SCN10A (sodium voltage-gated channel alpha subunit 10): blocker; ChEMBL
- SCN11A (sodium voltage-gated channel alpha subunit 11): blocker; ChEMBL
- SCN1A (sodium voltage-gated channel alpha subunit 1): blocker; ChEMBL
- SCN2A (sodium voltage-gated channel alpha subunit 2): blocker; ChEMBL
- SCN3A (sodium voltage-gated channel alpha subunit 3): blocker; ChEMBL
- SCN4A (sodium voltage-gated channel alpha subunit 4): blocker; ChEMBL
- SCN5A (sodium voltage-gated channel alpha subunit 5): blocker; ChEMBL, TEND, TTD, TdgClinicalTrial
- SCN7A (sodium voltage-gated channel alpha subunit 7): blocker; ChEMBL
- SCN8A (sodium voltage-gated channel alpha subunit 8): blocker; ChEMBL
- SCN9A (sodium voltage-gated channel alpha subunit 9): blocker; ChEMBL
